# eukaryotic 48S preinitiation complex

Organism: Xenopus laevis
Source: Gene Ontology annotations
Aspect: cellular component
Evidence codes: IEA electronic annotation

The protein-ribosome-tRNA complex that has just recognized the start codon of a capped mRNA. It is composed of the small ribosomal subunit, eukaryote initiation factors (eIF) eIF3 complex, eIF1, eIF1A, eIF2-GDP, eIF4 complex and initiatior-methionine-tRNA. Recognition of the start codon triggers downstream steps in the pathway, including eIF1 dissociation; Pi release from eIF2; and conversion to the closed, scanning-arrested conformation of the PIC.

Genes annotated directly: part of, IEA (24):
- eif3e.S (eukaryotic translation initiation factor 3 subunit E S homeolog)
- eif3a.L (eukaryotic translation initiation factor 3 subunit A L homeolog)
- eif3i.S (eukaryotic translation initiation factor 3 subunit I S homeolog)
- eif3h.L (eukaryotic translation initiation factor 3 subunit H L homeolog)
- eif3f.S (eukaryotic translation initiation factor 3 subunit F S homeolog)
- eif3e.L (eukaryotic translation initiation factor 3 subunit E L homeolog)
- eif3l.L (eukaryotic translation initiation factor 3 subunit L L homeolog)
- eif3m.L (eukaryotic translation initiation factor 3 subunit M L homeolog)
- eif3b.S (eukaryotic translation initiation factor 3 subunit B S homeolog)
- eif3k.L (eukaryotic translation initiation factor 3 subunit K L homeolog)
- eif3h.S (eukaryotic translation initiation factor 3 subunit H S homeolog)
- eif3l.S (eukaryotic translation initiation factor 3 subunit L S homeolog)
- eif3c.S (eukaryotic translation initiation factor 3 subunit C S homeolog)
- eif3g.S (eukaryotic translation initiation factor 3 subunit G S homeolog)
- eif3a.S (eukaryotic translation initiation factor 3 subunit A S homeolog)
- eif3c.L (eukaryotic translation initiation factor 3 subunit C L homeolog)
- eif3b.L (eukaryotic translation initiation factor 3 subunit B L homeolog)
- eif3m.S (eukaryotic translation initiation factor 3 subunit M S homeolog)
- eif3j.S (eukaryotic translation initiation factor 3 subunit J S homeolog)
- eif3j.L (eukaryotic translation initiation factor 3 subunit J L homeolog)
- eif3k.S (eukaryotic translation initiation factor 3 subunit K S homeolog)
- eif3g.L (eukaryotic translation initiation factor 3 subunit G L homeolog)
- eif3i.L (eukaryotic translation initiation factor 3 subunit I L homeolog)
- eif3d.S (eukaryotic translation initiation factor 3 subunit D S homeolog)

Identifier: GO:0033290
Synonyms: eukaryotic 48S pre-initiation complex
Parent terms: is a cytosolic translation preinitiation complex
